methionyl-tRNA aminoacylation
Rattus norvegicus, Gene Ontology annotations

The process of coupling methionine to methionyl-tRNA, catalyzed by methionyl-tRNA synthetase. The methionyl-tRNA synthetase is a class-I synthetase. The activated amino acid is transferred to the 2'-OH group of a methionine-accetping tRNA. The 2'-O-aminoacyl-tRNA will ultimately migrate to the 3' position via transesterification.

Identifier: GO:0006431
Parent terms: is a tRNA aminoacylation for protein translation
Aspect: biological process
Evidence codes: IBA biological aspect of ancestor; IEA electronic annotation; ISO sequence orthology

Genes annotated directly (2):
- Mars1 (methionyl-tRNA synthetase 1): involved in, IEA; IBA; ISO
- Mars2 (methionyl-tRNA synthetase 2, mitochondrial): involved in, IEA; IBA; ISO
